Pyrenophora teres f. teres 0-1: curated Gene Ontology annotations
Source: UniProt-GOA
Evidence codes: EXP inferred from experiment; ISS sequence or structural similarity

endoplasmic reticulum membrane (cellular component, GO:0005789)
- sec11 (Signal peptidase complex catalytic subunit sec11): located in, ISS

vacuolar membrane (cellular component, GO:0005774)
- PTT_06479 (Vacuolar membrane protease): located in, ISS

cyanide hydratase activity (molecular function, GO:0030196)
- chy (Cyanide hydratase): enables, EXP PMID:26521240

signal peptidase activity (molecular function, GO:0009003)
- sec11: enables, ISS
